# MINDY deubiquitinases (MINDY)

Organism: Homo sapiens
Source: HGNC gene groups

MINDY family DUBs are highly selective at cleaving K48-linked polyUb, a signal that targets proteins for degradation. References: PMID:27292798, PMID:28082312.

Members (5):
MINDY1, MINDY2, MINDY3, MINDY4, MINDY4B

Identifier: HGNC group 1376
Parent terms: subgroup of Deubiquinating enzymes
